Organism: Homo sapiens
Source: Enrichr library DisGeNET
Set type: genes associated with a disease
Resource: https://www.disgenet.org

Genes (73):
- ACE (angiotensin I converting enzyme)
- ACE2 (angiotensin converting enzyme 2)
- ADA (adenosine deaminase)
- ADIPOR2 (adiponectin receptor 2)
- ADM (adrenomedullin)
- ADM2 (adrenomedullin 2)
- ADORA2A (adenosine A2a receptor)
- ADORA2B (adenosine A2b receptor)
- ADRB1 (adrenoceptor beta 1)
- ADRB2 (adrenoceptor beta 2)
- AGT (angiotensinogen)
- AGTR1 (angiotensin II receptor type 1)
- AGXT2 (alanine--glyoxylate aminotransferase 2)
- AMPD1 (adenosine monophosphate deaminase 1)
- ANGPT2 (angiopoietin 2)
- CALM1 (calmodulin 1)
- CCL2 (C-C motif chemokine ligand 2)
- CD14 (CD14 molecule)
- CSRP3 (cysteine and glycine rich protein 3)
- CTSK (cathepsin K)
- CXCL12 (C-X-C motif chemokine ligand 12)
- CXCR4 (C-X-C motif chemokine receptor 4)
- CYP11B2 (cytochrome P450 family 11 subfamily B member 2)
- CYP2D6 (cytochrome P450 family 2 subfamily D member 6 (gene/pseudogene))
- DCD (dermcidin)
- EDN1 (endothelin 1)
- EDNRB (endothelin receptor type B)
- ERBB2 (erb-b2 receptor tyrosine kinase 2)
- GHRH (growth hormone releasing hormone)
- GPR17 (G protein-coupled receptor 17)
- GRK2 (G protein-coupled receptor kinase 2)
- HDC (histidine decarboxylase)
- HLA-E (major histocompatibility complex, class I, E)
- HMOX1 (heme oxygenase 1)
- HSD17B6 (hydroxysteroid 17-beta dehydrogenase 6)
- HSPA1B (heat shock protein family A (Hsp70) member 1B)
- IFNG (interferon gamma)
- IL6 (interleukin 6)
- KCNE1 (potassium voltage-gated channel subfamily E regulatory subunit 1)
- LOX (lysyl oxidase)
- MARCKSL1 (MARCKS like 1)
- MECP2 (methyl-CpG binding protein 2)
- MIR126 (microRNA 126)
- MIR137 (microRNA 137)
- MIR150 (microRNA 150)
- MIR155 (microRNA 155)
- MIR214 (microRNA 214)
- MIR508 (microRNA 508)
- MMP2 (matrix metallopeptidase 2)
- MSTN (myostatin)
- MUC2 (mucin 2, oligomeric mucus/gel-forming)
- NANOS2 (nanos C2HC-type zinc finger 2)
- NOS1AP (nitric oxide synthase 1 adaptor protein)
- NOS2 (nitric oxide synthase 2)
- NPPC (natriuretic peptide C)
- PIF1 (PIF1 5'-to-3' DNA helicase)
- PLEKHO1 (pleckstrin homology domain containing O1)
- PLF (Pulmonary function)
- PNMT (phenylethanolamine N-methyltransferase)
- REN (renin)
- RYR2 (ryanodine receptor 2)
- SIRT1 (sirtuin 1)
- TBPL1 (TATA-box binding protein like 1)
- TERF2 (telomeric repeat binding factor 2)
- TLR9 (toll like receptor 9)
- TNF (tumor necrosis factor)
- TP53 (tumor protein p53)
- TRDN (triadin)
- UGT1A1 (UDP glucuronosyltransferase family 1 member A1)
- VEGFA (vascular endothelial growth factor A)
- VPS51 (VPS51 subunit of GARP complex)
- VSIG4 (V-set and immunoglobulin domain containing 4)
- ZFP90 (ZFP90 zinc finger protein)

Gene set: Chronic heart failure
